Ku70:Ku80 complex
Homo sapiens, Gene Ontology annotations

Heterodimeric protein complex composed of a 70 kDa and a 80 kDa subunit, binds DNA through a channel formed by the heterodimer. Functions in DNA double stranded break repair, chromosome maintenance, transcription regulation, V(D)J recombination, and activation of DNA-PK.

Identifier: GO:0043564
Synonyms: Ku70:Ku80 heterodimer
Parent terms: is a nuclear protein-containing complex
Aspect: cellular component
Evidence codes: IBA biological aspect of ancestor; IDA direct assay; IEA electronic annotation; IPI physical interaction; TAS traceable author statement

Genes annotated directly (3):
- PAXX (PAXX non-homologous end joining factor): colocalizes with, IDA PMID:25670504
- XRCC6 (X-ray repair cross complementing 6): part of, IPI PMID:11493912; IDA PMID:20383123; IDA PMID:24095731; IDA PMID:26359349; 2 more
- XRCC5 (X-ray repair cross complementing 5): part of, IPI PMID:11493912; TAS PMID:19188702; IDA PMID:20383123; IDA PMID:24095731; 3 more
